# carboxylic acid transmembrane transport

Organism: Drosophila melanogaster
Source: Gene Ontology annotations
Aspect: biological process
Evidence codes: IEA electronic annotation

The process in which carboxylic acid is transported across a membrane.

Genes annotated directly (1):
- CG5254 (uncharacterized protein): involved in, IEA

Further genes annotated to more specific terms (78):
- Abcd1 (ATP binding cassette subfamily D member 1)
- Abcd3 (ATP binding cassette subfamily D member 3)
- acs (arcus)
- aralar1 (aralar1)
- bdg (bedraggled)
- CD98hc (CD98 heavy chain)
- CG1265 (uncharacterized protein)
- CG13384 (uncharacterized protein)
- CG13743 (uncharacterized protein)
- CG13784 (uncharacterized protein)
- CG15279 (uncharacterized protein)
- CG1607 (uncharacterized protein)
- CG1628 (uncharacterized protein)
- CG16700 (uncharacterized protein)
- CG16736 (uncharacterized protein)
- CG1698 (uncharacterized protein)
- CG1907 (uncharacterized protein)
- CG30394 (uncharacterized protein)
- CG32079 (uncharacterized protein)
- CG32081 (uncharacterized protein)
- CG32832 (uncharacterized protein)
- CG33934 (uncharacterized protein)
- CG43066 (uncharacterized protein)
- CG43693 (uncharacterized protein)
- CG4476 (uncharacterized protein)
- CG4991 (uncharacterized protein)
- CG4995 (uncharacterized protein)
- CG5535 (uncharacterized protein)
- CG5646 (uncharacterized protein)
- CG6293 (uncharacterized protein)
- CG6893 (uncharacterized protein)
- CG7255 (uncharacterized protein)
- CG7309 (uncharacterized protein)
- CG7888 (uncharacterized protein)
- CG8051 (uncharacterized protein)
- CG8785 (uncharacterized protein)
- CG8850 (uncharacterized protein)
- CG9396 (uncharacterized protein)
- CG9399 (uncharacterized protein)
- CG9582 (uncharacterized protein)
- colt (congested-like trachea)
- CPT2 (Carnitine palmitoyltransferase 2)
- Ctns (Cystinosin)
- Dic1 (Dicarboxylate carrier 1)
- Dic2 (Dicarboxylate carrier 2)
- Dic3 (Dicarboxylate carrier 3)
- dmGlut (Dietary and metabolic glutamate transporter)
- Eaat1 (Excitatory amino acid transporter 1)
- Eaat2 (Excitatory amino acid transporter 2)
- frc (fringe connection)
- gb (genderblind)
- GC1 (Glutamate Carrier 1)
- GC2 (Glutamate Carrier 2)
- GlyT (Glycine transporter)
- hrm (hermes)
- Indy (I'm not dead yet)
- Indy-2 (I'm not dead yet 2)
- ine (inebriated)
- JhI-21 (Juvenile hormone Inducible-21)
- kar (karmoisin)
- List (Lithium-inducible SLC6 transporter)
- MFS9 (Major Facilitator Superfamily Transporter 9)
- mnd (minidiscs)
- Mpc1 (Mitochondrial pyruvate carrier)
- NAAT1 (Nutrient Amino Acid Transporter 1)
- Ntl (Neurotransmitter transporter-like)
- path (pathetic)
- polyph (polyphemus)
- sbm (sobremesa)
- sea (scheggia)
- Sfxn1-3 (Sideroflexin 1/3)
- Sfxn2 (Sideroflexin 2)
- slif (slimfast)
- tadr (torn and diminished rhabdomeres)
- Targ (Tarag)
- Ucp4A (Uncoupling protein 4A)
- VGlut (Vesicular glutamate transporter)
- whd (withered)

Identifier: GO:1905039
Parent terms: is a carboxylic acid transport; is a transmembrane transport
Child terms with annotated genes: uronic acid transmembrane transport (1); UDP-glucuronate transmembrane transport (1); aspartate transmembrane transport (6); L-ascorbic acid transmembrane transport (1); acetate transmembrane transport (1); proline transmembrane transport (1); tricarboxylic acid transmembrane transport (1); lactate transmembrane transport (1); succinate transmembrane transport (9); malate transmembrane transport (6); serine import into mitochondrion (2); pyruvate transmembrane transport (7); fatty acid transmembrane transport (5); oxaloacetate(2-) transmembrane transport (5); L-alpha-amino acid transmembrane transport (47); glycine import across plasma membrane (11); mitochondrial alpha-ketoglutarate transmembrane transport (2)
